stomach mucosa
Mus musculus, Alliance of Genome Resources curated wild-type expression

Identifier: EMAPA:35817
Parent terms: is a alimentary system mucosa; part of stomach wall
Child terms with annotated genes: stomach fundus mucosa (13); stomach glandular region mucosa (45); stomach proventricular region mucosa (26); stomach pyloric region mucosa (15); stomach muscularis mucosa (1); stomach lamina propria (2)
Aspect: anatomical structure

Genes expressed here (26):
- Atp4b (ATPase, H+/K+ exchanging, beta polypeptide): (TS26, RNA in situ) PMID:10067876
- Bace2 (beta-site APP-cleaving enzyme 2): (TS25, RNA in situ) PMID:11032903; (TS28, RNA in situ) PMID:11032903
- Bmp6 (bone morphogenetic protein 6): (TS28, RNA in situ) PMID:2481605
- Calca (calcitonin/calcitonin-related polypeptide, alpha): (TS28, immunohistochemistry) PMID:16142452
- Cd2ap (CD2-associated protein): (TS28, immunohistochemistry) PMID:18177421
- Fzd2 (frizzled class receptor 2): (TS28, RNA in situ) PMID:10903145
- Gata4 (GATA binding protein 4): (TS26, RNA in situ) PMID:10067876
- Gata6 (GATA binding protein 6): (TS26, RNA in situ) PMID:10067876
- Gdnf (glial cell line derived neurotrophic factor): (TS26, RNA in situ) PMID:9448325
- Gfra1 (glial cell line derived neurotrophic factor family receptor alpha 1): (TS26, RNA in situ) PMID:9448325
- Gfra2 (glial cell line derived neurotrophic factor family receptor alpha 2): (TS26, RNA in situ) PMID:9448325
- Gfra3 (glial cell line derived neurotrophic factor family receptor alpha 3): (TS26, RNA in situ) PMID:9448325
- Hr (Hr, lysine demethylase and nuclear receptor corepressor): (TS26, RNA in situ) PMID:10536052
- Map3k8 (mitogen-activated protein kinase kinase kinase 8): (TS28, RNA in situ) PMID:7738120
- Mid1 (midline 1): (TS24, RNA in situ) PMID:9467009
- Mocs2 (molybdenum cofactor synthesis 2): (TS28, knock-in reporter) PMID:27138983
- Nrtn (neurturin): (TS26, RNA in situ) PMID:9448325
- Ntf3 (neurotrophin 3): (TS28, knock-in reporter) PMID:20387078
- Pdgfa (platelet derived growth factor, alpha): (TS28, knock-in reporter) PMID:25166724
- Por (cytochrome p450 oxidoreductase): (TS24, RNA in situ) PMID:10633870
- Ret (ret proto-oncogene): (TS26, RNA in situ) PMID:9448325
- Sbds (SBDS ribosome maturation factor): (TS28, RNA in situ) PMID:16914746
- Scpep1 (serine carboxypeptidase 1): (TS28, immunohistochemistry) PMID:16461364
- Tac1 (tachykinin 1): (TS27, immunohistochemistry) PMID:16142452
- Tff3 (trefoil factor 3, intestinal): (TS26, immunohistochemistry) PMID:28485250; (TS24, immunohistochemistry) PMID:28485250; 1 more
- Trpv1 (transient receptor potential cation channel, subfamily V, member 1): (TS28, immunohistochemistry) PMID:16142452; (TS27, immunohistochemistry) PMID:16142452

Further genes annotated to more specific terms (73):
Gsdma2 Atp1b1 Cym Krt14 Stx19 Gper1 Dsc2 Trim24 Nkx6-3 Pgc Cdkn1c Pcdh19 Cd44 Fosl2 Mst1 Serpinb5 Krt10 Iqgap3 Gpx1 Pepf Gpx7 Slc1a4 Hoxa11os Cdh1 Nkx6-2
Tacstd2 Runx3 Fgfr2 Gpx2 Tjp1 Dsg2 Gsdmc Axin2 Neat1 Tnfrsf19 Mki67 Bhlha15 Edn1 Braf Gsdmc2 Lgr5 Vsig1 Gas6 Anxa8 Gast Msi1 Muc6 Epcam Ctnnb1 Inhbb
Hoxa11 Serpinh1 Gsdmc4 Cd34 Pdx1 Arf4 Cblif Gsdmc3 Wnt4 Krt15 Lypd3 Zgpat Lrig1 Gja1 Acta2 Trp63 Cldn18 Wnt5b Gsdma3 Gsdma Asprv1 Isl1 Syt1
